GO term: regulation of blood volume by renin-angiotensin
Species: Mus musculus
Database: Gene Ontology annotations
Description: The process in which the renin-angiotensin system controls the rate of fluid intake and output into the blood.
Identifier: GO:0002016
Synonyms: renin-angiotensin regulation of blood volume
Parent terms: is a regulation of systemic arterial blood pressure by renin-angiotensin
Child terms with annotated genes: renin-angiotensin regulation of aldosterone production (4); regulation of renal output by angiotensin (3); brain renin-angiotensin system (7)
Aspect: biological process
Evidence codes: IEA electronic annotation; IGI genetic interaction; IMP mutant phenotype; ISO sequence orthology

Genes annotated directly (4):
- Agtr2 (angiotensin II receptor, type 2): involved in, IEA
- Drd3 (dopamine receptor D3): acts upstream of or within, IGI with Agtr1a PMID:9691085; IMP PMID:9691085
- Nkx2-1 (NK2 homeobox 1): involved in, ISO
- Ren1 (renin 1 structural): acts upstream of or within, IMP PMID:10617578

Further genes annotated to more specific terms (7):
- Ace2 (angiotensin converting enzyme 2)
- Agt (angiotensinogen)
- Agtr1a (angiotensin II receptor, type 1a)
- Cyba (cytochrome b-245, alpha polypeptide)
- Klk1b26 (kallikrein 1-related petidase b26)
- Rps6ka2 (ribosomal protein S6 kinase A2)
- Tacr1 (tachykinin receptor 1)
